# response to caffeine

Organism: Homo sapiens
Source: Harmonizome dataset GO Biological Process Annotations 2023
Set type: biological process
Association: gene-biological process associations from curated gene annotations
Measurement: association by literature curation

Any process that results in a change in state or activity of a cell or an organism (in terms of movement, secretion, enzyme production, gene expression, etc.) as a result of a caffeine stimulus. Caffeine is an alkaloid found in numerous plant species, where it acts as a natural pesticide that paralyzes and kills certain insects feeding upon them. (Gene Ontology, GO_0031000)

Genes (7):
CACNA1S CASQ2 GSTM2 RYR1 RYR2 RYR3 SLC8A1

Link: http://amigo.geneontology.org/amigo/term/GO_0031000
